Epithelial sodium channel
Homo sapiens, Harmonizome dataset InterPro Predicted Protein Domain Annotations

Link: https://www.ebi.ac.uk/interpro/entry/IPR004724
Set type: protein domain
Association: protein-protein domain associations by sequence similarity to domain signatures
Measurement: association by computational motif search

Genes (7):
ASIC1, ASIC2, ASIC3, SCNN1A, SCNN1B, SCNN1D, SCNN1G
